Organism: Homo sapiens
Source: Alliance of Genome Resources disease annotations
Evidence codes: IAGP association of genotype and phenotype; IEA electronic annotation

Associated genes (9):
- B4GAT1 (beta-1,4-glucuronyltransferase 1): implicated via orthology, IEA based on b4gat1 (Dre)
- COL4A1 (collagen type IV alpha 1 chain): implicated via orthology, IEA based on Col4a1 (Mmu)
- CRPPA (CDP-L-ribitol pyrophosphorylase A): implicated via orthology, IEA based on crppa (Dre)
- FKRP (fukutin related protein): implicated, IAGP PMID:20236121
- FKTN (fukutin): implicated, IAGP PMID:9690476; IAGP PMID:10545611; IAGP PMID:19266496
- POMGNT1 (protein O-linked mannose N-acetylglucosaminyltransferase 1 (beta 1,2-)): implicated, IAGP PMID:15236414; IAGP PMID:11709191; IAGP PMID:22554691; 1 more | implicated via orthology, IEA based on Pomgnt1 (Mmu)
- POMT1 (protein O-mannosyltransferase 1): implicated via orthology, IEA based on PMT4 (Sce), rt (Dme) | implicated, IAGP PMID:12369018; IAGP PMID:16575835; IAGP PMID:15637732
- POMT2 (protein O-mannosyltransferase 2): implicated, IAGP PMID:15894594 | implicated via orthology, IEA based on tw (Dme)
- RXYLT1 (ribitol xylosyltransferase 1): implicated via orthology, IEA based on rxylt1 (Dre)

Further genes annotated to more specific terms (6):
- B3GALNT2 (beta-1,3-N-acetylgalactosaminyltransferase 2)
- DAG1 (dystroglycan 1)
- GMPPB (GDP-mannose pyrophosphorylase B)
- LARGE1 (LARGE xylosyl- and glucuronyltransferase 1)
- POMGNT2 (protein O-linked mannose N-acetylglucosaminyltransferase 2 (beta 1,4-))
- POMK (protein O-mannose kinase)

Disease: Walker-Warburg syndrome
A congenital muscular dystrophy that is characterized by hypotonia, seizures, severe intellectual and developmental disability, eye abnormalities and early death and has material basis in mutations in multiple genes including POMT1, POMT2, ISPD, FKTN, FKRP, and LARGE1.
Identifier: DOID:0050560
Synonyms: alpha dystroglycanopathies; Chemke syndrome; MEB (Muscle-Eye-Brain) Syndrome; Muscle Eye Brain Disease; Muscle-Eye-Brain Diseases; Muscular Dystrophy, Limb-Girdle, Autosomal Recessive, With Mental Retardation
Parent terms: is a congenital muscular dystrophy; is a autosomal recessive disease; is a syndrome; is a Hereditary Eye Diseases; is a Cobblestone Lissencephaly
Child terms with annotated genes: congenital muscular dystrophy-dystroglycanopathy type A (14)
